Organism: Saccharomyces cerevisiae
Source: YeastCyc, ConsensusPathDB

Genes (14):
- MSS4 (1-phosphatidylinositol-4-phosphate 5-kinase)
- VPS34 (phosphatidylinositol 3-kinase VPS34)
- LSB6 (1-phosphatidylinositol 4-kinase LSB6)
- FAB1 (1-phosphatidylinositol-3-phosphate 5-kinase)
- INP51 (phosphoinositide 5-phosphatase INP51)
- INP52 (phosphatidylinositol-3-/phosphoinositide 5-phosphatase INP52)
- PIK1 (1-phosphatidylinositol 4-kinase)
- FIG4 (phosphatidylinositol-3,5-bisphosphate 5-phosphatase)
- INP53 (phosphatidylinositol-3-/phosphoinositide 5-phosphatase INP53)
- INP54 (phosphoinositide 5-phosphatase INP54)
- STT4 (1-phosphatidylinositol 4-kinase STT4)
- SAC1 (phosphatidylinositol-3-phosphatase SAC1)
- TOR1 (phosphatidylinositol kinase-related protein kinase TOR1)
- PIS1 (CDP-diacylglycerol--inositol 3-phosphatidyltransferase)

Pathway: phosphatidylinositol phosphate biosynthesis
